# plasmodesmatal plasma membrane

Organism: Arabidopsis thaliana
Source: Gene Ontology annotations
Aspect: cellular component
Evidence codes: IDA direct assay

The portion of the plasma membrane surrounding a plasmodesma.

Genes annotated directly (1):
- SRF3 (STRUBBELIG-receptor family 3): located in, IDA PMID:35915109

Identifier: GO:0009548
Parent terms: is a cellular anatomical structure; part of plasma membrane; part of plasmodesma
